protein phosphorylation (GO:0006468)
Caenorhabditis elegans, WormEnrichr library GO Biological Process AutoRIF

Set type: genes linked to the term through PubMed papers that mention both

Genes (19):
- aak-2 (5'-AMP-activated protein kinase catalytic subunit alpha-2)
- brc-2 (DNA repair protein brc-2)
- eak-7 (MTOR-associated protein MEAK7)
- efk-1 (Eukaryotic elongation factor 2 kinase)
- epg-2 (Ectopic P granules protein 2)
- gtbp-1 (Ras GTPase-activating protein-binding protein gtbp-1)
- him-6 (RecQ-like DNA helicase blm-1)
- laf-1 (ATP-dependent RNA helicase laf-1)
- let-502 (Rho-associated protein kinase let-502)
- lrk-1 (Leucine-rich repeat serine/threonine-protein kinase 1)
- mlc-4 (Myosin regulatory light chain)
- oxi-1 (Ubiquitin-protein ligase E3B)
- pgl-1 (Guanyl-specific ribonuclease pgl-1)
- rho-1 (Ras-like GTP-binding protein rhoA)
- rsks-1 (Ribosomal protein S6 kinase beta)
- sepa-1 (Protein sepa-1)
- skn-1 (BZIP domain-containing protein;Protein skinhead-1)
- xpf-1 (DNA repair endonuclease XPF)
- Y82E9BR.3 (ATP synthase c subunit)
